lateral line primordium
Danio rerio, Alliance of Genome Resources curated wild-type expression

Is a portion of tissue that migrates and deposits immature neuromasts and interneuromasts.

Identifier: ZFA:0000228
Synonyms: lateral line primordia; llp
Parent terms: is a portion of tissue; part of lateral line system
Child terms with annotated genes: posterior lateral line primordium (121); anterior lateral line primordium (7)
Aspect: zebrafish anatomy

Genes expressed here (64):
- atoh1a (atonal bHLH transcription factor 1a): (Pharyngula:Prim-25, RNA in situ) PMID:24598795
- kank2 (KN motif and ankyrin repeat domains 2): (Pharyngula:Prim-5, RNA in situ) PMID:27292017
- bdnf (brain derived neurotrophic factor): (Pharyngula:Prim-5, RNA in situ) PMID:24588510
- she (Src homology 2 domain containing E): (Pharyngula:Prim-5, RNA in situ) PMID:19504456
- cenpw (centromere protein W): (Pharyngula:Prim-25, RNA in situ) PMID:21838932; (Pharyngula:Prim-5, RNA in situ) PMID:21838932
- hoxd4a (homeobox D4a): (Pharyngula:Prim-5, RNA in situ) PMID:18627100
- nap1l1 (nucleosome assembly protein 1-like 1): (Hatching:Long-pec, RNA in situ) PMID:31669493
- elmo1 (engulfment and cell motility 1 (ced-12 homolog, C. elegans)): (Pharyngula:Prim-5, RNA in situ) PMID:20466982
- utrn (utrophin): (Pharyngula:Prim-5, RNA in situ) PMID:18042440
- cfl1 (cofilin 1): (Pharyngula:Prim-5, RNA in situ) PMID:21203473; (Pharyngula:Prim-15, RNA in situ) PMID:21203473
- irf6 (interferon regulatory factor 6): (Segmentation:20-25 somites, RNA in situ) PMID:19013452; (Pharyngula:Prim-5, RNA in situ) PMID:19013452
- kirrel2 (kirre like nephrin family adhesion molecule 2): (Pharyngula:Prim-5, RNA in situ) PMID:17529975
- cxcr4b (C-X-C motif chemokine receptor 4b): (Pharyngula:Prim-15, RNA in situ) PMID:11731248; (Pharyngula:Prim-5, RNA in situ) PMID:11731248; 1 more
- sox2 (SRY-box transcription factor 2): (Pharyngula:Prim-25, immunohistochemistry) PMID:17443814; (Pharyngula:Prim-5, RNA in situ) PMID:17443814
- myclb (MYCL proto-oncogene, bHLH transcription factor b): (Pharyngula:Prim-5, RNA in situ) PMID:17553562
- canx (calnexin): (Pharyngula:Prim-25, RNA in situ) PMID:23873374; (Pharyngula:High-pec, RNA in situ) PMID:23873374; 6 more
- met (MET proto-oncogene, receptor tyrosine kinase): (Segmentation:20-25 somites, RNA in situ); (Segmentation:26+ somites, RNA in situ); 1 more
- rspo3 (R-spondin 3): (Pharyngula:Prim-5, RNA in situ) PMID:24918770; (Hatching:Long-pec, RNA in situ) PMID:24918770
- hmgb1b (high mobility group box 1b): (Pharyngula:Prim-5, RNA in situ) PMID:20804857
- wwtr1 (WW domain containing transcription regulator 1): (Pharyngula:Prim-5, RNA in situ) PMID:26478012
- otofb (otoferlin b): (Pharyngula:Prim-5, RNA in situ) PMID:25582200
- hs3st3b1b (heparan sulfate-glucosamine 3-sulfotransferase 3B1b): (Pharyngula:Prim-25, RNA in situ) PMID:17075882; (Hatching:Long-pec, RNA in situ) PMID:17075882; 3 more
- cxcl12a (C-X-C motif chemokine ligand 12a): (Pharyngula:Prim-5, RNA in situ) PMID:25124741; (Pharyngula:Prim-5, RNA in situ) PMID:20836130
- itpkcb (inositol-trisphosphate 3-kinase Cb): (Segmentation:20-25 somites, RNA in situ); (Pharyngula:Prim-5, RNA in situ); 1 more
- bcl2a (BCL2 apoptosis regulator a): (Pharyngula:Prim-5, RNA in situ) PMID:22537491
- pcsk5a (proprotein convertase subtilisin/kexin type 5a): (Pharyngula:Prim-5, RNA in situ) PMID:20882679
- khdrbs1a (KH RNA binding domain containing, signal transduction associated 1a): (Pharyngula:Prim-5, RNA in situ) PMID:29354154
- med11 (mediator complex subunit 11): (Pharyngula:Prim-5, RNA in situ) PMID:36001086
- ptena (phosphatase and tensin homolog A): (Pharyngula:Prim-5, RNA in situ) PMID:16193492
- trpv4 (transient receptor potential cation channel, subfamily V, member 4): (Pharyngula:Prim-25, RNA in situ) PMID:17161658
- hmgb3a (high mobility group box 3a): (Pharyngula:Prim-5, RNA in situ) PMID:20804857
- ngfb (nerve growth factor b (beta polypeptide)): (Pharyngula:Prim-5, RNA in situ) PMID:29322524
- linc-ntf4/5: (Pharyngula:Prim-5, RNA in situ) PMID:29322524
- hmx2 (H6 family homeobox 2): (Pharyngula:Prim-25, RNA in situ) PMID:20974120; (Segmentation:26+ somites, RNA in situ) PMID:20974120; 10 more
- znf536 (zinc finger protein 536): (Pharyngula:Prim-15, RNA in situ); (Pharyngula:Prim-5, RNA in situ)
- spint1b (serine peptidase inhibitor, Kunitz type 1 b): (Pharyngula:Prim-5, RNA in situ) PMID:17728346
- aplp1 (amyloid beta precursor like protein 1): (Pharyngula:Prim-5, RNA in situ) PMID:32576936
- foxd3 (forkhead box D3): (Pharyngula:Prim-5, RNA in situ) PMID:18417109
- mycla (MYCL proto-oncogene, bHLH transcription factor a): (Pharyngula:Prim-5, RNA in situ) PMID:17553562
- sox21a (SRY-box transcription factor 21a): (Pharyngula:Prim-5, RNA in situ) PMID:21492149
- dkk1b (dickkopf WNT signaling pathway inhibitor 1b): (Pharyngula:Prim-5, RNA in situ) PMID:21889616
- hs3st3b1a (heparan sulfate-glucosamine 3-sulfotransferase 3B1a): (Pharyngula:Prim-5, RNA in situ) PMID:17075882
- kctd15a (potassium channel tetramerization domain containing 15a): (Pharyngula:Prim-5, RNA in situ) PMID:20685732
- iqgap3 (IQ motif containing GTPase activating protein 3): (Pharyngula:Prim-5, RNA in situ) PMID:26286209
- mycb (MYC proto-oncogene, bHLH transcription factor b): (Pharyngula:Prim-5, RNA in situ) PMID:17553562
- prox1a (prospero homeobox 1a): (Pharyngula:Prim-5, immunohistochemistry) PMID:9767161
- hmx3a (H6 family homeobox 3a): (Segmentation:20-25 somites, RNA in situ) PMID:33077489; (Pharyngula:Prim-5, RNA in situ) PMID:33077489
- vgll4b (vestigial-like family member 4b): (Pharyngula:Prim-5, RNA in situ) PMID:29454044
- spint1a (serine peptidase inhibitor, Kunitz type 1 a): (Pharyngula:Prim-5, RNA in situ) PMID:17728346
- jam3a (junctional adhesion molecule 3a): (Segmentation:20-25 somites, RNA in situ) PMID:22815827
- krt18b (keratin 18b): (Pharyngula:Prim-5, RNA in situ) PMID:19504456
- ackr3b (atypical chemokine receptor 3b): (Segmentation:26+ somites, RNA in situ) PMID:20974120; (Pharyngula:High-pec, RNA in situ) PMID:20974120; 8 more
- amotl2a (angiomotin like 2a): (Pharyngula:Prim-5, RNA in situ) PMID:17293535; (Pharyngula:Prim-25, RNA in situ) PMID:17293535
- khdrbs1b (KH RNA binding domain containing, signal transduction associated 1b): (Pharyngula:Prim-5, RNA in situ) PMID:29354154
- fgf10a (fibroblast growth factor 10a): (Segmentation:20-25 somites, RNA in situ) PMID:21787766; (Pharyngula:Prim-25, in situ reporter) PMID:23583585
- grk4 (G protein-coupled receptor kinase 4): (Hatching:Long-pec, RNA in situ) PMID:36810260
- slc26a2 (solute carrier family 26 member 2): (Pharyngula:Prim-5, RNA in situ) PMID:26375458
- st14a (ST14 transmembrane serine protease matriptase a): (Pharyngula:Prim-5, RNA in situ) PMID:17728346
- irx5a (iroquois homeobox 5a): (Hatching:Long-pec, RNA in situ) PMID:16217788
- f11r.1 (F11 receptor, tandem duplicate 1): (Segmentation:20-25 somites, RNA in situ) PMID:22815827; (Segmentation:20-25 somites, RNA in situ); 4 more
- gdf6a (growth differentiation factor 6a): (Segmentation:26+ somites, RNA in situ) PMID:7734395
- f11r.2 (F11 receptor, tandem duplicate 2): (Pharyngula:Prim-5, RNA in situ) PMID:22815827
- ofd1 (OFD1 centriole and centriolar satellite protein): (Pharyngula:Prim-5, RNA in situ) PMID:18971206
- mycn (MYCN proto-oncogene, bHLH transcription factor): (Pharyngula:Prim-5, RNA in situ) PMID:17553562

Further genes annotated to more specific terms (108):
- alcama (activated leukocyte cell adhesion molecule a)
- anos1a (anosmin 1a)
- anos1b (anosmin 1b)
- atp2b1a (ATPase plasma membrane Ca2+ transporting 1a)
- axin2 (axin 2 (conductin, axil))
- brd2a (bromodomain containing 2a)
- cd99 (CD99 molecule)
- cd9a (CD9 molecule a)
- cd9b (CD9 molecule b)
- cdh1 (cadherin 1, type 1, E-cadherin (epithelial))
- cdh2 (cadherin 2, type 1, N-cadherin (neuronal))
- cdh4 (cadherin 4, type 1, R-cadherin (retinal))
- cdh6 (cadherin 6)
- cldn7b (claudin 7b)
- cldnb (claudin b)
- clstn1 (calsyntenin 1)
- ctnnb2 (catenin, beta 2)
- cxcr4a (C-X-C motif chemokine receptor 4a)
- dachb (dachshund b)
- dkk2 (dickkopf WNT signaling pathway inhibitor 2)
- dla (deltaA)
- dld (deltaD)
- dusp6 (dual specificity phosphatase 6)
- epcam (epithelial cell adhesion molecule)
- epha7 (eph receptor A7)
- etv4 (ETS variant transcription factor 4)
- eya1 (EYA transcriptional coactivator and phosphatase 1)
- fgf3 (fibroblast growth factor 3)
- fgfr1a (fibroblast growth factor receptor 1a)
- fgfr1b (fibroblast growth factor receptor 1b)
- fzd7a (frizzled class receptor 7a)
- fzd7b (frizzled class receptor 7b)
- gdnfa (glial cell derived neurotrophic factor a)
- gnb1a (G protein subunit beta 1a)
- gnb1b (G protein subunit beta 1b)
- gnb4a (G protein subunit beta 4a)
- gnb4b (G protein subunit beta 4b)
- gpc1a (glypican 1a)
- gpc1b (glypican 1b)
- gpc4 (glypican 4)
- grhl1 (grainyhead like transcription factor 1)
- grhl2b (grainyhead like transcription factor 2b)
- grinaa (glutamate ionotropic receptor NMDA type subunit associated protein 1a)
- hdac3 (histone deacetylase 3)
- her4.1 (hairy-related 4, tandem duplicate 1)
- hoxb6a (homeobox B6a)
- hoxb8a (homeobox B8a)
- hoxc4a (homeobox C4a)
- hoxc8a (homeobox C8a)
- hspa5 (heat shock protein family A (Hsp70) member 5)
- il17rd (interleukin 17 receptor D)
- ildr1b (immunoglobulin like domain containing receptor 1b)
- insm1a (INSM transcriptional repressor 1a)
- irx2a (iroquois homeobox 2a)
- itcha (itchy E3 ubiquitin protein ligase a)
- itchb (itchy E3 ubiquitin protein ligase b)
- jag2b (jagged canonical Notch ligand 2b)
- kremen1 (kringle containing transmembrane protein 1)
- lef1 (lymphoid enhancer binding factor 1)
- lgr6 (leucine rich repeat containing G protein-coupled receptor 6)
- lima1b (LIM domain and actin binding 1b)
- llgl2 (LLGL scribble cell polarity complex component 2)
- lpar2b (lysophosphatidic acid receptor 2b)
- lrp5 (low density lipoprotein receptor-related protein 5)
- lrp6 (low density lipoprotein receptor-related protein 6)
- med13b (mediator complex subunit 13b)
- mmp15b (matrix metallopeptidase 15b)
- ncam1a (neural cell adhesion molecule 1a)
- ndr1 (nodal-related 1)
- negaly6 (neuromast-expressed gpi-anchored lymphocyte antigen 6)
- ngfrb (nerve growth factor receptor b)
- notch3 (notch receptor 3)
- phf8 (PHD finger protein 8)
- prkci (protein kinase C, iota)
- prpf4 (pre-mRNA splicing tri-snRNP complex factor PRPF4)
- ptmab (prothymosin alpha b)
- ran (RAN, member RAS oncogene family)
- rbm24a (RNA binding motif protein 24a)
- rorb (RAR-related orphan receptor B)
- scn1bb (sodium channel, voltage-gated, type I, beta b)
- scrib (scribble planar cell polarity protein)
- sdc3 (syndecan 3)
- sdc4 (syndecan 4)
- sema3aa (sema domain, immunoglobulin domain (Ig), short basic domain, secreted, (semaphorin) 3Aa)
- sema3d (sema domain, immunoglobulin domain (Ig), short basic domain, secreted, (semaphorin) 3D)
- sfrp1a (secreted frizzled-related protein 1a)
- shroom3 (shroom family member 3)
- shtn1 (shootin 1)
- shtn3 (shootin 3)
- six1a (SIX homeobox 1a)
- six1b (SIX homeobox 1b)
- six4b (SIX homeobox 4b)
- smad5 (SMAD family member 5)
- smpx (small muscle protein X-linked)
- sox3 (SRY-box transcription factor 3)
- spry1 (sprouty homolog 1, antagonist of FGF signaling (Drosophila))
- st3gal1l (ST3 beta-galactoside alpha-2,3-sialyltransferase 1, like)
- tcf7 (transcription factor 7)
- tcf7l1a (transcription factor 7 like 1a)
- tcf7l2 (transcription factor 7 like 2)
- tgfb1a (transforming growth factor, beta 1a)
- tnfrsf19 (tumor necrosis factor receptor superfamily, member 19)
- tnfrsfa (tumor necrosis factor receptor superfamily, member a)
- tnfsf10l3 (tumor necrosis factor (ligand) superfamily, member 10 like 3)
- vangl1 (VANGL planar cell polarity protein 1)
- vangl2 (VANGL planar cell polarity protein 2)
- wnt10a (wingless-type MMTV integration site family, member 10a)
- yap1 (Yes1 associated transcriptional regulator)
